# innate immune response in mucosa

Organism: Xenopus tropicalis
Source: Gene Ontology annotations
Aspect: biological process
Evidence codes: IBA biological aspect of ancestor

Any process of the innate immune response that takes place in the mucosal tissues.

Genes annotated directly: involved in, IBA (7):
h2bc11 h2bc12 h2bc21 LOC100498553 LOC101731067 LOC116407591 LOC116411635

Identifier: GO:0002227
Parent terms: is a mucosal immune response; is a innate immune response
